Set: seventh
Species: Homo sapiens
Database: Harmonizome dataset GeneRIF Biological Term Annotations
Set type: biological term
Association: gene-biological term associations from literature-supported statements describing functions of genes
Measurement: association by literature curation

Genes (10):
LHCGR, WASHC5, AGTR1, MAPT, PTK7, TNFAIP3, CDK4, CHRNA4, TNNT2, SLC2A4
